URM1 (Homo sapiens): relations recorded in curated interaction databases

URM1 interacts with ACBD6 (BioGRID) [PMID 33961781]; AJUBA (BioGRID) [PMID 33961781]; AKAP7 (BioGRID) [PMID 33961781]; ASCC2 (IntAct/BioGRID/HPRD) [PMID 16169070]; ATP6V1A (BioGRID) [PMID 22939629]; CBR1 (IntAct/DIP) [PMID 21209336]; CDK11B (IntAct/HPRD) [PMID 16169070]; CEP41 (BioGRID) [PMID 33961781]; CSE1L (IntAct/DIP) [PMID 21209336]; CTU1 (IntAct/DIP/BioGRID) [PMID 19017811, 21209336]; CTU2 (IntAct/DIP) [PMID 19017811, 21209336]; DDX39A (BioGRID) [PMID 32393512]; DDX6 (IntAct/DIP) [PMID 21209336]; DSTN (BioGRID) [PMID 22939629]; ELAVL1 (IntAct/DIP) [PMID 21209336]; ELP1 (IntAct/DIP) [PMID 21209336]; GDPGP1 (BioGRID) [PMID 26344197]; H3-7 (BioGRID) [PMID 33961781]; HPX (IntAct/DIP) [PMID 21209336]; HSPA1A (DIP) [PMID 19017811]; HSPA1B (DIP) [PMID 19017811]; LCN2 (IntAct/DIP) [PMID 21209336]; MOCS3 (IntAct/DIP) [PMID 21209336]; MOV10 (BioGRID) [PMID 22658674]; NSUN2 (IntAct/DIP) [PMID 21209336].
URM1 interacts with NUP160 (IntAct/DIP) [PMID 21209336]; NXF1 (IntAct/DIP/BioGRID) [PMID 21209336, 22658674]; OGT (IntAct/DIP) [PMID 21209336]; PRDX1 (BioGRID) [PMID 22939629]; PRDX2 (BioGRID) [PMID 22939629]; PRPF8 (IntAct/DIP) [PMID 21209336]; PTGES3 (BioGRID) [PMID 22939629]; RANGAP1 (IntAct/DIP) [PMID 21209336]; RNF20 (IntAct/DIP) [PMID 21209336]; SEC23IP (BioGRID) [PMID 22939629]; SERBP1 (IntAct/DIP) [PMID 21209336]; STAC2 (BioGRID) [PMID 33961781]; TBL3 (IntAct/HPRD) [PMID 16169070]; TF (IntAct/DIP) [PMID 21209336]; THAP11 (BioGRID) [PMID 33961781]; TOMM40 (BioGRID) [PMID 33961781]; TRIM25 (BioGRID) [PMID 29117863]; TXNL1 (BioGRID) [PMID 22939629]; UPF1 (IntAct/DIP) [PMID 21209336]; USP15 (IntAct/DIP) [PMID 21209336]; USP47 (IntAct/DIP) [PMID 21209336]; USP5 (BioGRID) [PMID 22939629]; VCL (BioGRID) [PMID 22939629]; VIPR2 (IntAct) [PMID 25416956]; XPO1 (BioGRID) [PMID 22939629].
URM1 interacts with ZDHHC21 (BioGRID) [PMID 33961781].